Organism: Rattus norvegicus
Source: Rat Genome Database disease ontology annotations
Evidence codes: ISO sequence orthology

Genes annotated directly (1):
- Rnf43 (ring finger protein 43): ISO from OMIM; ISO from ClinVar PMID:17576681; ISO PMID:24512911

Disease: Sessile Serrated Polyposis Cancer Syndrome
A rare disorder characterized by the presence of multiple serrated polyps in the colon and an increased personal and familial risk of colorectal cancer. (OMIM)
Identifier: DOID:9001231
Synonyms: RNF43-RELATED CONDITION; SSPCS
Parent terms: is a familial adenomatous polyposis; is a syndrome
